Organism: Gallus gallus
Source: miEAA, miRBase Seed family mature

microRNAs (1):
- gga-miR-1596-3p

microRNA set: AAGGUGG
